GSK580432A
Homo sapiens, Probes & Drugs

Targets (11):
- CYP3A4 (cytochrome P450 family 3 subfamily A member 4): biochemical pActivity 6.7
- FLT3 (fms related receptor tyrosine kinase 3): inhibitor; biochemical pActivity 5.89
- FLT4 (fms related receptor tyrosine kinase 4): inhibitor; biochemical pActivity 5.79
- MAP3K1 (mitogen-activated protein kinase kinase kinase 1): inhibitor; biochemical pActivity 6.89
- MAP4K5 (mitogen-activated protein kinase kinase kinase kinase 5): inhibitor; biochemical pActivity 5.98
- NUAK1 (NUAK family kinase 1): inhibitor; biochemical pActivity 6.22
- NUAK2 (NUAK family kinase 2): inhibitor; biochemical pActivity 6.28
- PLK1 (polo like kinase 1): inhibitor; biochemical pActivity 7.31
- PLK3 (polo like kinase 3): biochemical pActivity 8.22
- SLK (STE20 like kinase): inhibitor; biochemical pActivity 6.21
- STK10 (serine/threonine kinase 10): inhibitor; biochemical pActivity 6.79
